# negative regulation of intrinsic apoptotic signaling pathway by p53 class mediator (GO:1902254)

Organism: Mus musculus
Source: miEAA, GO Annotations indirect mature

microRNAs (21):
mmu-miR-149-5p, mmu-miR-16-5p, mmu-miR-1960, mmu-miR-30a-5p, mmu-miR-30c-5p, mmu-miR-30e-5p, mmu-miR-3102-5p, mmu-miR-362-5p, mmu-miR-425-5p, mmu-miR-466d-5p, mmu-miR-466h-5p, mmu-miR-466i-5p, mmu-miR-466j, mmu-miR-466k, mmu-miR-466l-5p, mmu-miR-466m-5p, mmu-miR-466n-5p, mmu-miR-466q, mmu-miR-541-5p, mmu-miR-669m-5p, mmu-miR-741-3p
